triglyceride mobilization
Candidozyma auris, Gene Ontology annotations

The release of triglycerides, any triester of glycerol, from storage within cells or tissues, making them available for metabolism.

Identifier: GO:0006642
Synonyms: triacylglycerol mobilization
Parent terms: is a triglyceride metabolic process
Aspect: biological process
Evidence codes: IEA electronic annotation

Genes annotated directly (2):
- B9J08_003019: acts upstream of or within, IEA
- B9J08_004858: acts upstream of or within, IEA
